Transcription factor: ZNF14 (zinc finger protein 14)
Species: Homo sapiens
Database: ChEA3 tissue library, retina
Content: genes co-expressed with the factor in samples of this tissue

Co-expressed genes (300):
ZNF564, ZNF544, ZNF136, TRAPPC8, SETD3, FSBP, SERINC1, XIAP, ZNF880, ZNF569, CCSAP, ATP6V1A, ZNF91, AGTPBP1, HOOK1, RAD54B, PPM1B, ARHGAP12, SV2B, FAM171B, ANKRD12, ATAD1, ZBTB6, SYDE2, GUCY2F,
TRPC1, ACBD5, CAMSAP1, PRELID2, RBM11, EID2B, DENND4A, VWA8, SEC62, BBS2, MAP3K1, TMEM232, ACOX1, CT45A11P, RBP3, KLHDC1, OMA1, RP11-849F2.7, ABHD17B, PNMA8A, YPEL2, SFMBT2, IFT70A, PPP3R1, AIPL1,
GLUL, CFAP47, TIGD4, HECTD1, ZNF780B, CLCN3, AL356053.1, SLC4A7, BRWD1, CPE, BACH1, USP32, CCDC7, TTBK2, ZNF540, ZNF543, FBXL5, ELSPBP1, DNAAF11, WDR7, AC007389.1, PFKFB2, RP3-400B16.2, SLC4A10, ZNF790,
KBTBD3, GUCA1B, UBL3, EXOC6, FAM169A, AKTIP, MYNN, UNC119, DNAJB14, CDKL4, EPB41L5, C3orf18, CEP44, ULK4, RALGAPA1, IGSF11, TMX4, ZBTB46, ZNF625, CRX, AL513412.1, TLCD5, ENO1P4, CEACAM16, TMED4,
C2orf42, PNPLA8, PLA2G12B, RIMS2, HIPK3, ATF7IP2, RNF170, RMC1, PDE8A, UFSP2, NAP1L3, ZZZ3, SCAPER, NRIP1, DISC1, CATSPERT, FSTL5, ZBTB22, URI1, ZNF700, IMPG2, TTC39C, ZDHHC2, GPR160, NAPSB,
RASSF2, AQP4, GNB1, RP11-206L10.8, ZNF791, ACSL6, BBS9, SCAMP1, WDR47, WNK3, CEP112, THSD7B, FBXO34, CACNA1F, RP11-382M14.1, RP1, RP5-1136G13.1, USP10, STPG2, CCDC126, CTD-2666L21.1, ZNF181, CCSER1, ZNF782, ABCG1,
TASP1, TADA2A, AKAP10, OR5P3, NKAPL, LPGAT1, TF, CRY2, RP11-667F9.1, GPM6B, ZRANB1, EML5, CLCN4, NKIRAS1, DMD, FAM149A, ZNF800, IFT46, PARGP1, ANO2, C1QL3, LNP1, TTC33, CEP70, CADM2,
KIF21A, BIVM-ERCC5, PHLPP2, PCMTD2, DDB1, SSX2IP, PLS1, ARL13B, R3HCC1, ARPIN-AP3S2, ELOVL4, RIMS1, PJA2, DEF6, ZNF573, CEP192, RP11-707M1.1, ZNF709, USH2A, RNF19A, ZNF24, CPLX4, DYRK1A, SLC25A25, LRRC8B,
DHTKD1, SERPINI1, RP11-237P21.1, EXOC4, AMFR, KRT18P33, LRRC37A15P, RP4-791K14.2, SOWAHA, BTBD8, LRRC39, CLPX, TRAJ7, EPCIP, DLG4, SYP, PRKD3, ABCA4, MLH3, AGGF1, PCDH15, PNRC1, MORC3, IMPG1, MRPL50,
TMEM215, DNAI7, TRAJ44, ZNF534, ITPR2, YY1AP1, FSCN2, TRAJ39, KCNV2, HACE1, KLHL15, SLC1A2, CTD-2245F17.3, FBXL17, UFL1, AKR1E2, TMEM196, CNKSR2, SLC9A6, DPY19L1P1, KRABD2, RBSN, CDK13, ABCD2, TRPV1,
NDUFA5, KLHL24, AF165138.7, PIWIL4, SERINC4, SLC30A9, IFT88, GPR37, RAB28, ZNF287, MAN1A2, FMN1, PRPH2, MICU3, RP5-1022E24.6, RP11-582E3.4, ABCA10, SAG, RSBN1L, EXOC8, TRAJ38, C1orf141, AC011330.5, ZNF418, NAP1L2,
TSPAN3, UQCRC2, LIN7C, MLF1, C18orf32, PDE6A, RS1, BBS7, TXNDC16, GKAP1, ZNF420, CHD9, ARL4D, MBTPS1, ZNF329, SENP6, AC026348.1, ANKRD46, SWT1, TTLL1, AC004076.9, HMGCLL1, ZDBF2, TMEM237, FAM8A1
